GO term: endosome to melanosome transport
Species: Drosophila melanogaster
Database: Gene Ontology annotations
Description: The directed movement of substances from endosomes to the melanosome, a specialised lysosome-related organelle.
Identifier: GO:0035646
Parent terms: is a endosome to pigment granule transport
Aspect: biological process
Evidence codes: IBA biological aspect of ancestor

Genes annotated directly (1):
- Blos3 (Biogenesis of lysosome-related organelles complex 1, subunit 3): involved in, IBA
